# FFAT motif binding

Organism: Gallus gallus
Source: Gene Ontology annotations
Aspect: molecular function
Evidence codes: IEA electronic annotation

Binding to a FFAT motif, a short motif containing diphenylalanine in an acidic tract that targets proteins to the cytosolic surface of the ER and to the nuclear membrane by binding directly to members of the VAP (VAMP-associated protein) protein family.

Genes annotated directly (2):
- VAPB (VAMP associated protein B and C): enables, IEA
- MOSPD2 (motile sperm domain containing 2): enables, IEA

Identifier: GO:0033149
Parent terms: is a protein domain specific binding
